Organism: Escherichia coli K-12
Source: Gene Ontology annotations
Aspect: biological process
Evidence codes: IMP mutant phenotype

Genes annotated directly (1):
- smpB (SsrA-binding protein): acts upstream of or within, IMP PMID:10393194

GO term: trans-translation-dependent protein tagging
A protein modification process in which a polypeptide is added to a nascent polypeptide cotranslationally by trans-translation.
Identifier: GO:0070930
Synonyms: co-translational protein tagging; cotranslational protein tagging; protein modification by trans-translation
Parent terms: is a rescue of stalled cytosolic ribosome
